Disease: Andersen-Tawil syndrome
Species: Rattus norvegicus
Database: Alliance of Genome Resources disease annotations
Description: A long QT syndrome that has material basis in autosomal dominant inheritance of a mutation in the KCNJ2 gene which disrupts the rhythm of the heart's lower chambers (ventricular arrhythmia) and results in an unusually small lower jaw (micrognathia), low-set ears, and an abnormal curvature of the fingers called clinodactyly.
Identifier: DOID:0050434
Synonyms: Andersen cardiodysrhythmic periodic paralysis; Andersen cardiodysrythmic periodic paralysis; Andersen syndrome; ATS; long QT syndrome 7; LQT7
Parent terms: is a autosomal dominant disease; is a long QT syndrome
Evidence codes: IEA electronic annotation

Associated genes (1):
- Kcnj2 (potassium inwardly-rectifying channel, subfamily J, member 2): implicated via orthology, IEA based on KCNJ2 (Hsa)
